# Reduced Sensorimotor Gating MP:0002635

Organism: Mus musculus
Source: Enrichr library MGI Mammalian Phenotype Level 4 2024
Set type: genes associated with a phenotype
Resource: http://www.informatics.jax.org/

Genes (11):
- Slc6a1 (solute carrier family 6 (neurotransmitter transporter, GABA), member 1)
- Dvl1 (dishevelled segment polarity protein 1)
- Atp13a5 (ATPase type 13A5)
- Sp4 (trans-acting transcription factor 4)
- Pomk (protein-O-mannose kinase)
- Nrg3 (neuregulin 3)
- Tmem108 (transmembrane protein 108)
- Fzd3 (frizzled class receptor 3)
- Ccdc88a (coiled coil domain containing 88A)
- Tyrobp (TYRO protein tyrosine kinase binding protein)
- Setd1a (SET domain containing 1A)
